Organism: Homo sapiens
Source: Harmonizome dataset GeneRIF Biological Term Annotations
Set type: biological term
Association: gene-biological term associations from literature-supported statements describing functions of genes
Measurement: association by literature curation

Genes (34):
ADAM10, ADAM17, APP, CCL2, CCL3, CCL4, CCL5, CD44, CD93, CX3CL1, CX3CR1, CXCL10, DUSP1, EGF, GRN, IFNG, IL4, IL5, IL6, ITGA4, ITGB1, ITGB3, MIR195, MMP2, P2RY12,
PTPRC, RELA, RETN, SELP, SELPLG, SPN, TGFB1, TNF, VCAM1

Set: fractalkine
